Organism: Mus musculus
Source: MSigDB 2026.2.Mm, Mammalian Phenotype Ontology

Members (90):
Abcg5, Adamts13, Adora2a, Agbl4, Alox12, Anxa7, Ap3b1, Ap3d1, Bloc1s4, Bloc1s5, Bloc1s6, Capn1, Cd40, Cd40lg, Clec1b, Clic1, Dtnbp1, Emilin1, Emilin2, Entpd1, F11, Fads2, Fcer1g, Fermt3, Fga,
Fgg, Gas6, Gdf15, Gnaq, Gnaz, Gp6, Gpx3, Gsn, Gucy1a1, Gucy1b1, Hps3, Inpp5d, Itga2, Itga2b, Itgb3, Lat, Lcp2, Mertk, Mink1, Mmrn1, Mpig6b, Mxra7, Nbeal2, Nos2, Or2l13b,
Orai1, P2ry1, P2ry12, Pdlim1, Pear1, Pik3c2a, Pik3cb, Pik3cd, Pik3cg, Plcg2, Pld1, Plek, Prkcq, Ptgir, Ptgs1, Ptgs2, Ptpn9, Rab27a, Rab27b, Ranbp10, Rap1b, Rasgrp2, Rgs18, Scube1, Septin5,
Serpind1, Stim1, Stx8, Svil, Tbxa2r, Tbxas1, Tec, Tmem163, Treml1, Unc13d, Vamp8, Vasp, Vps33a, Vtn, Vwf

Gene set: MP_ABNORMAL_PLATELET_ACTIVATION
anomaly in the series of progressive, overlapping events triggered by exposure of platelets to signals from subendothelial tissue, including shape change, adhesiveness, aggregation, and release reactions; when carried through to completion, these events lead to the formation of a stable hemostatic plug
Exact source: MP:0006298
